Organism: Mus musculus
Source: MSigDB 2026.2.Mm, GO biological process

Members (88):
Aanat, Abcb1b, Abcg2, Ankrd11, Arid5a, Atat1, Bag6, Bloc1s1, Bmal1, Cdyl, Cep295, Clip3, Clock, Crebbp, Dip2a, Dip2b, Dscc1, Ep300, Esco1, Esco2, Fcor, Glul, Gtf2b, Hdac2, Hdac6,
Hhat, Hhatl, Hint2, Ing4, Ing5, Kat2a, Kat2b, Kat5, Kat6a, Kat7, Kif3a, Klf15, Map6d1, Mboat4, Naa11, Naa20, Naa50, Naa60, Naa80, Nat10, Nat8, Nat8f1, Nat8f2, Nat8f4, Nat8f5,
Nfe2, Nmt1, Nmt2, Nupr1, Pml, Por, Porcn, Ppm1a, Ppm1b, Selenok, Shh, Sirt1, Sirt3, Slc39a13, Smc5, Smo, Sphk1, Xbp1, Zdhhc1, Zdhhc11, Zdhhc12, Zdhhc14, Zdhhc15, Zdhhc16, Zdhhc17,
Zdhhc18, Zdhhc19, Zdhhc2, Zdhhc20, Zdhhc21, Zdhhc22, Zdhhc23, Zdhhc3, Zdhhc5, Zdhhc6, Zdhhc7, Zdhhc8, Zdhhc9

Gene list: GOBP_PROTEIN_ACYLATION
protein acylation
Exact source: GO:0043543
